Organism: Rattus norvegicus
Source: MSigDB C2, Enrichment Map gene sets
Note: members projected from human orthologs

Genes (17):
Arhgap5, Diaph1, Fyn, Gsn, Hras, Itgb1, Map2k1, Mapk1, Mapk3, Myl2, Pfn1, Pik3cg, Pik3r1, Raf1, Rhoa, Shc1, Tln1

Pathway: BIOCARTA_ECM_PATHWAY
